Kinase: PRKCA (protein kinase C alpha)
Species: Homo sapiens
Database: KEA3, PhosD.All library
Content: substrates predicted by PhosD

Predicted substrates (3217):
AAMP, ABCA12, ABCB1, ABCB10, ABCC10, ABCC2, ABCC4, ABCD4, ABCE1, ABCG1, ABI1, ABI2, ABI3, ABL1, ABL2, ABLIM1, ACACA, ACACB, ACAP1, ACBD3, ACHE, ACIN1, ACLY, ACO2, ACTN1,
ACTN2, ACTN4, ACVR1, ACVR1B, ACVRL1, ADAM10, ADAM12, ADAM15, ADAM17, ADAM2, ADAM23, ADAMTS4, ADAP1, ADAR, ADD1, ADD2, ADD3, ADGRA2, ADGRA3, ADGRE5, ADH5, ADNP, ADNP2, ADORA1, ADRA1A,
ADRA1B, ADRA2A, ADRA2B, ADRB2, AEBP2, AFAP1, AFAP1L2, AFDN, AFMID, AGAP2, AGER, AGL, AGTPBP1, AHI1, AHNAK, AHR, AHSA1, AIF1, AIF1L, AIMP1, AIP, AIRE, AJUBA, AK9, AKAP10,
AKAP13, AKAP8, AKT1, AKT2, AKT3, ALCAM, ALK, ALX1, ALYREF, AMBRA1, AMFR, AMHR2, AMPH, AMY2B, ANAPC10, ANAPC2, ANAPC5, ANAPC7, ANK1, ANK2, ANKRD1, ANKRD10, ANKRD11, ANKRD13A, ANKRD13B,
ANKRD17, ANKRD28, ANKRD40, ANKRD46, ANKRD6, ANKS1A, ANKS1B, ANKZF1, ANLN, ANOS1, ANTXR1, AP1B1, AP1G1, AP1G2, AP2A1, AP2A2, AP2B1, AP3D1, AP4E1, APAF1, APBA1, APBA2, APBA3, APBB1, APBB1IP,
APBB2, APBB3, APC, API5, APIP, APLP1, APLP2, APP, APPL1, APPL2, AQP1, AQP3, AQP4, AR, ARAF, ARAP1, ARF1, ARF3, ARF4, ARF5, ARF6, ARFGEF1, ARFGEF2, ARFGEF3, ARHGAP1,
ARHGAP10, ARHGAP15, ARHGAP17, ARHGAP19, ARHGAP21, ARHGAP26, ARHGAP31, ARHGAP32, ARHGAP35, ARHGAP5, ARHGAP8, ARHGDIA, ARHGDIB, ARHGDIG, ARHGEF1, ARHGEF11, ARHGEF12, ARHGEF18, ARHGEF19, ARHGEF2, ARHGEF25, ARHGEF3, ARHGEF4, ARHGEF5, ARHGEF6,
ARHGEF7, ARID1A, ARIH1, ARIH2, ARL1, ARL4D, ARL5A, ARL8B, ARMC1, ARMC8, ARMCX2, ARNT, ARPC1A, ARR3, ARRB1, ARRB2, ASAP1, ASAP2, ASB13, ASB15, ASB16, ASB2, ASB3, ASB4, ASB6,
ASB9, ASCC3, ASH1L, ASH2L, ASPM, ATAD1, ATAD3A, ATAD3B, ATF1, ATF2, ATF3, ATF4, ATF6, ATF7IP, ATG16L1, ATG7, ATIC, ATM, ATP13A2, ATP1A1, ATP2A1, ATP2A2, ATP2B1, ATP2B2, ATP2B4,
ATP2C1, ATP4A, ATP5F1B, ATP5F1C, ATP6V1H, ATP7B, ATR, ATRNL1, ATXN10, ATXN7, AURKA, AURKB, AURKC, AXIN1, AXIN2, AXL, B2M, BACH1, BAG3, BAIAP2, BANK1, BARD1, BARX2, BATF, BAZ1A,
BAZ1B, BAZ2B, BCAR1, BCAR3, BCAS3, BCL10, BCL11A, BCL11B, BCL2, BCL2L1, BCL2L2, BCL3, BCL6, BCR, BET1L, BIN1, BIRC2, BIRC3, BIRC7, BLK, BLM, BLNK, BMAL1, BMI1, BMPR2,
BMX, BPTF, BRAF, BRAP, BRCA1, BRD1, BRD2, BRD3, BRD4, BRD7, BRD8, BRIP1, BRPF3, BSPRY, BTAF1, BTBD2, BTBD3, BTC, BTK, BTLA, BTRC, BUB1, BUB1B, BUB3, BZW2,
C1R, C2CD2, C2CD5, C5AR1, CAB39, CAB39L, CABIN1, CABLES1, CABP1, CACNA1A, CACNA1B, CACNA1C, CACNA1H, CACNB1, CACNB2, CACNB3, CACYBP, CAD, CALB1, CALU, CAMK1, CAMK2A, CAMK2B, CAMK2D, CAMK2G,
CAMK4, CAMKK2, CAMSAP1, CAMSAP2, CAMSAP3, CAND1, CAPN1, CAPN2, CAPN6, CAPNS1, CARD11, CARD8, CASD1, CASK, CASP1, CASP10, CASP2, CASP3, CASP4, CASP6, CASP7, CASP8, CASP8AP2, CASP9, CASR,
CBL, CBLB, CBLC, CBLL1, CBR1, CBR4, CC2D1A, CCKAR, CCKBR, CCNA1, CCNA2, CCNB1, CCNC, CCND1, CCND3, CCNE1, CCNG1, CCNH, CCNJ, CCNK, CCNT1, CCNT2, CCNY, CD2, CD22,
CD226, CD244, CD274, CD28, CD2AP, CD300LF, CD33, CD38, CD3D, CD3E, CD4, CD44, CD47, CD48, CD5, CD6, CD72, CD74, CD79A, CD79B, CD84, CD8A, CD8B, CDC16, CDC20,
CDC23, CDC27, CDC34, CDC40, CDC42, CDC42BPA, CDC5L, CDH1, CDH2, CDH24, CDH3, CDH5, CDH9, CDK1, CDK11B, CDK12, CDK14, CDK16, CDK17, CDK2, CDK20, CDK4, CDK5, CDK5R1, CDK6,
CDK7, CDK9, CDKL1, CDKN2A, CDKN2B, CDX2, CEACAM1, CEACAM3, CEBPA, CEBPB, CEBPD, CEBPE, CEBPG, CEBPZ, CELF1, CELF2, CELSR2, CENPA, CENPB, CEP164, CEP170, CEP20, CERT1, CFL1, CFL2,
CFLAR, CFTR, CGNL1, CHAF1B, CHD1, CHD3, CHD4, CHD5, CHD7, CHD8, CHEK1, CHEK2, CHFR, CHN1, CHN2, CHP1, CHRAC1, CHRM2, CHRM3, CHUK, CIDEB, CIITA, CIP2A, CIRBP, CISH,
CIT, CKAP5, CLASP1, CLASP2, CLCA1, CLCA2, CLEC3B, CLEC4A, CLIC1, CLIC3, CLIC4, CLIC5, CLK1, CLK2, CLOCK, CLTC, CLTCL1, CNGA2, CNKSR1, CNKSR2, CNN2, CNN3, CNOT4, CNOT9, CNR1,
CNTN2, CNTNAP1, COL14A1, COL15A1, COL18A1, COL4A5, COP1, COPA, COPB1, COPG2, COPS2, COPS3, COPS4, COQ10B, CORO1A, CORO1B, CORO1C, CORO2A, COTL1, CPNE1, CPNE3, CPNE4, CPNE8, CPS1, CPSF6,
CPSF7, CRB2, CREB1, CREB3, CREB3L1, CREB3L2, CREB3L4, CREBBP, CREBL2, CREBZF, CRELD2, CREM, CRIP2, CRK, CRKL, CRLF3, CRMP1, CRNKL1, CRX, CRYAA, CRYAB, CRYL1, CSDE1, CSE1L, CSF1R,
CSF2RA, CSF2RB, CSK, CSNK1A1, CSNK1D, CSNK1E, CSNK1G1, CSNK1G2, CSNK1G3, CSNK2A1, CSNK2A2, CSRP1, CTBP1, CTBP2, CTBS, CTCF, CTCFL, CTDSPL, CTDSPL2, CTIF, CTNNB1, CTNNBL1, CTNND1, CTNND2, CTR9,
CTSG, CTTN, CTTNBP2, CUBN, CUL1, CUL2, CUL3, CUL4A, CUL4B, CUL5, CUL7, CUL9, CUX1, CWC22, CXADR, CXCR2, CXCR4, CYB5B, CYBB, CYTH1, CYTH2, CYTH3, CYTIP, DAAM1, DAB1,
DAB2, DAB2IP, DAG1, DAO, DAPK2, DAPP1, DARS1, DAXX, DAZAP1, DBI, DBN1, DBNL, DCAF1, DCAF12, DCAF6, DCBLD2, DCC, DCLK1, DCN, DCP2, DDB1, DDB2, DDIT3, DDR1, DDR2,
DDX1, DDX17, DDX18, DDX20, DDX21, DDX23, DDX24, DDX39B, DDX3X, DDX4, DDX42, DDX46, DDX5, DDX60, DECR1, DECR2, DEDD, DEDD2, DEF6, DEPDC1, DFFA, DFFB, DGCR2, DGKA, DGKD,
DGKH, DGKI, DGKQ, DGKZ, DHRS2, DHRS3, DHX15, DHX30, DHX33, DHX34, DHX36, DHX58, DHX9, DIAPH1, DIAPH3, DIO2, DLG1, DLG2, DLG3, DLG4, DLG5, DLX3, DMD, DMPK, DMTF1,
DNAAF5, DNAJA1, DNAJA2, DNAJA3, DNAJB1, DNAJB11, DNAJB12, DNAJB2, DNAJB4, DNAJB6, DNAJB9, DNAJC1, DNAJC13, DNAJC14, DNAJC15, DNAJC5, DNAJC7, DNAJC9, DNM1, DNM1L, DNM2, DNMBP, DNMT1, DNMT3A, DNMT3B,
DNMT3L, DOCK1, DOCK3, DOCK4, DOCK8, DOK1, DOK2, DOK3, DOK4, DOK5, DOK6, DPF1, DPF2, DPF3, DPYSL2, DPYSL5, DR1, DRD2, DRG1, DSC2, DST, DTNA, DTX1, DTX3, DTX3L,
DUSP11, DUSP13B, DUSP15, DUSP19, DUSP23, DUSP28, DUSP3, DUSP5, DUSP7, DUSP9, DVL1, DVL2, DVL3, DYNC1H1, DYNC1I1, DYRK1A, DYRK1B, DYRK2, DYSF, DZANK1, DZIP3, E2F1, E2F2, E2F3, E2F5,
ECT2, EDF1, EDNRA, EDNRB, EEA1, EED, EEF1B2, EEF1E1, EEF1G, EEF2, EEF2K, EFCAB14, EFEMP1, EFEMP2, EFHD2, EFR3A, EFS, EFTUD2, EGF, EGFR, EGR1, EGR2, EHD2, EHD4, EHMT1,
EHMT2, EIF1AD, EIF1AX, EIF2AK2, EIF2AK4, EIF2B5, EIF2S1, EIF3A, EIF3B, EIF3C, EIF3E, EIF3I, EIF3K, EIF3L, EIF4A1, EIF4A2, EIF4A3, EIF4B, EIF4G1, EIF4G2, EIF5, EIF5A, EIPR1, ELANE, ELAVL1,
ELF2, ELK1, ELK4, ELOA, ELOC, ELP1, EMB, EMC2, EML2, EML4, ENAH, ENC1, EP300, EP400, EPAS1, EPB41, EPB41L1, EPB41L2, EPB41L3, EPB41L4B, EPCAM, EPHA2, EPHA3, EPHA4, EPHA8,
EPHB1, EPHB2, EPHB4, EPM2A, EPOR, EPRS1, EPS15, EPS8, ERBB2, ERBB3, ERBB4, ERBIN, ERCC6, ERG, ERMAP, ERMP1, ERP44, ESR1, ESR2, ESRRA, ESRRG, ESYT1, ETS1, ETS2, ETV5,
ETV6, EVI5, EVL, EWSR1, EXOC2, EXOC8, EXOSC4, EXOSC5, EXOSC6, EXOSC8, EZH2, EZR, F10, F11R, F2, F3, F7, F8, F9, FADD, FAM13B, FANCL, FARP1, FARP2, FARSA,
FAS, FASN, FAT1, FBH1, FBLN2, FBN3, FBXL12, FBXL15, FBXO11, FBXO2, FBXO21, FBXO25, FBXO27, FBXO3, FBXO30, FBXO31, FBXO34, FBXO4, FBXO45, FBXO6, FBXW11, FBXW2, FBXW7, FBXW8, FCER2,
FCGR1A, FCGR2A, FCGR2B, FCGR2C, FCGR3A, FCHO2, FCHSD2, FCRL3, FEM1A, FEM1B, FEM1C, FER, FERMT3, FES, FGD1, FGFR1, FGFR2, FGFR3, FGFR4, FGR, FHL1, FHL2, FHL3, FHL5, FHOD1,
FIP1L1, FKBP14, FKBP4, FKBP5, FKBP8, FKBP9, FKBPL, FLI1, FLNA, FLNB, FLNC, FLT1, FLT3, FLT4, FMNL1, FN1, FNBP1, FNDC3A, FNDC3B, FOS, FOSB, FOSL1, FOSL2, FOXA1, FOXC1,
FOXJ1, FOXJ2, FOXJ3, FOXL2, FOXN2, FOXN3, FOXO1, FOXO3, FOXO4, FOXP1, FPR1, FRK, FRMD5, FRMD8, FRS2, FSHR, FUCA1, FURIN, FUS, FYB1, FYCO1, FYN, G3BP1, G3BP2, GAA,
GAB1, GAB2, GAB3, GABPA, GABPB1, GANAB, GAPDH, GAPVD1, GART, GATA2, GATA4, GATA5, GATA6, GATAD2A, GATAD2B, GBE1, GBF1, GCA, GCN1, GDE1, GFI1, GFM1, GFOD1, GHR, GID8,
GIPC1, GIT1, GIT2, GJA1, GJA3, GJA5, GJA8, GJB1, GJB2, GLB1, GLI3, GLIS2, GLRX, GLRX3, GLS2, GLUD1, GLYR1, GMCL1, GMFB, GMIP, GMPS, GNA11, GNA12, GNA13, GNAI1,
GNAI2, GNAI3, GNAO1, GNAQ, GNAS, GNAZ, GNB1, GNB2, GNB3, GNB5, GNG11, GNG13, GNG2, GNG4, GNGT1, GNGT2, GOPC, GORASP1, GORASP2, GP1BA, GP1BB, GPD1L, GPN1, GPR183, GPR22,
GPRASP1, GPRASP2, GPSM2, GRAP, GRAP2, GRB10, GRB14, GRB2, GRB7, GRHPR, GRIA1, GRIA2, GRIA3, GRIA4, GRID2, GRIK2, GRIK4, GRIK5, GRIN1, GRIN2A, GRIN2B, GRIN2D, GRIN3A, GRIN3B, GRIP1,
GRK1, GRK2, GRK3, GRK5, GRK6, GRM7, GSK3A, GSK3B, GSTA4, GSTK1, GSTP1, GTF2B, GTF2E1, GTF2E2, GTF2F1, GTF2F2, GTF2H1, GTF3C2, GTF3C3, GUCY2C, GUK1, GULP1, GZF1, GZMA, GZMB,
GZMM, H1-1, H1-2, H1-3, H1-4, H1-5, H1-6, H2AC1, H2AC11, H2AC20, H2AC21, H2AC25, H2AC4, H2AC6, H2AC7, H2AX, H2AZ1, H2AZ2, H2BC10, H2BC13, H2BC14, H2BC15, H2BC18, H2BC21, H2BC26,
H2BC3, H2BC5, H2BC9, H3-3A, H3-4, H3C1, H3C13, H4C16, H4C7, HACD3, HACE1, HAND1, HAND2, HAVCR2, HCFC1, HCK, HCN2, HCN3, HDAC6, HEATR1, HEATR3, HEATR5B, HECW2, HERC1, HERC3,
HERC5, HES1, HESX1, HFE, HGF, HGS, HIBADH, HIC1, HIF1A, HIPK2, HIPK3, HIPK4, HIRA, HLA-A, HLA-B, HLA-DPA1, HLA-DQA2, HLA-DQB1, HLTF, HMGB1, HMGCR, HNF1A, HNF1B, HNF4A, HNF4G,
HNRNPA0, HNRNPA1, HNRNPA2B1, HNRNPA3, HNRNPAB, HNRNPC, HNRNPD, HNRNPDL, HNRNPF, HNRNPH1, HNRNPH2, HNRNPH3, HNRNPL, HNRNPM, HNRNPR, HNRNPU, HNRNPUL1, HOMER1, HOPX, HOXA10, HOXA5, HOXB1, HOXB2, HOXB3, HOXB4,
HOXB6, HOXB7, HOXB9, HOXC10, HOXC11, HOXC8, HOXD10, HOXD4, HP, HP1BP3, HRAS, HS1BP3, HSD17B10, HSD17B12, HSD17B4, HSDL1, HSF1, HSH2D, HSP90AA1, HSP90AB1, HSP90B1, HSPB1, HSPB2, HSPB3, HSPB6,
HSPB7, HSPB8, HTRA2, HTT, HUNK, HUWE1, IBTK, ICAM1, ICAM2, ICAM3, ICAM4, ICAM5, ID4, IFIT2, IFIT3, IFIT5, IFNAR1, IFNAR2, IFNGR1, IFNGR2, IGF1R, IGF2BP1, IGF2BP2, IGF2BP3, IGF2R,
IGFBP3, IGFBP5, IGSF21, IGSF8, IKBKB, IKBKE, IL16, IL1RAPL1, IL2RB, IL2RG, IL3RA, IL4R, IL6R, IL6ST, IL7R, ILK, ING1, ING2, ING3, ING4, ING5, INPP5D, INPPL1, INSR, INSRR,
IPCEF1, IPO11, IPO13, IPO4, IPO5, IPO7, IPO8, IPO9, IQGAP1, IQGAP2, IQGAP3, IQSEC2, IRAK1, IRF1, IRF2, IRF2BPL, IRF3, IRF5, IRF7, IRF8, IRF9, IRS1, IRS2, IRS4, IRX1,
ISL1, ITCH, ITGA1, ITGA10, ITGA2, ITGA3, ITGA4, ITGA5, ITGA6, ITGA7, ITGA9, ITGAD, ITGAL, ITGAM, ITGAV, ITGAX, ITGB1, ITGB1BP1, ITGB2, ITGB3, ITGB4, ITGB5, ITGB7, ITIH2, ITIH3,
ITK, ITPR1, ITPR3, ITSN1, ITSN2, IVNS1ABP, JADE3, JAG1, JAK1, JAK2, JAK3, JDP2, JUN, JUNB, JUND, JUP, KALRN, KARS1, KAT2A, KAT2B, KAT6A, KAT7, KATNA1, KATNAL1, KATNB1,
KAZN, KBTBD7, KCNA1, KCNA2, KCNA3, KCNA4, KCNA5, KCNB1, KCNC1, KCND2, KCND3, KCNH2, KCNIP1, KCNIP2, KCNIP3, KCNIP4, KCNJ10, KCNJ12, KCNJ2, KCNJ4, KCNMA1, KCNQ2, KCNQ5, KCTD12, KCTD13,
KCTD17, KCTD3, KCTD5, KCTD9, KDM1A, KDM2A, KDM2B, KDM4A, KDM4C, KDM5A, KDM5B, KDM5C, KDM6A, KDM6B, KDR, KDSR, KEAP1, KIAA0319, KIDINS220, KIF13B, KIF1B, KIF21A, KIFAP3, KIR2DL1, KIR2DL3,
KIRREL1, KIT, KLF1, KLF11, KLF13, KLF16, KLF2, KLF4, KLF5, KLF8, KLF9, KLHL1, KLHL12, KLHL24, KLHL3, KLHL8, KLRB1, KLRC1, KMT2A, KMT2C, KMT2E, KPNA1, KPNA2, KPNA3, KPNA4,
KPNA6, KPNB1, KRAS, KRIT1, KSR1, KSR2, L1CAM, L3MBTL1, LAMA3, LARP1, LARP1B, LARP4, LARP4B, LASP1, LATS1, LATS2, LCK, LCOR, LCP1, LCP2, LCT, LDHA, LDHAL6A, LDHAL6B, LDHB,
LDLR, LEMD3, LEPR, LGALS3BP, LGR4, LHCGR, LIFR, LIG3, LIG4, LIMA1, LIMCH1, LIMK1, LIMK2, LIMS1, LIN28B, LIN7A, LIN7B, LIN7C, LINGO1, LLGL1, LMCD1, LMNA, LMNB1, LMO3, LMO4,
LMO7, LNX2, LONP1, LONP2, LPAR2, LPCAT1, LPCAT4, LPIN1, LPP, LPXN, LRG1, LRIG1, LRP1, LRP2, LRP6, LRP8, LRPPRC, LRRK1, LRRK2, LRSAM1, LTA4H, LTK, LTN1, LY9, LYN,
LZTR1, MACF1, MACROH2A1, MAFB, MAFF, MAFG, MAFK, MAGEA11, MAGEA2, MAGEA6, MAGED1, MAGED2, MAGI1, MAGI3, MALT1, MAN2A2, MAN2B1, MAP2, MAP2K1, MAP2K2, MAP2K3, MAP2K4, MAP2K5, MAP2K6, MAP2K7,
MAP3K1, MAP3K10, MAP3K11, MAP3K12, MAP3K14, MAP3K2, MAP3K20, MAP3K3, MAP3K4, MAP3K5, MAP3K7, MAP3K8, MAP4K1, MAP4K4, MAP4K5, MAPK1, MAPK10, MAPK11, MAPK12, MAPK13, MAPK14, MAPK15, MAPK3, MAPK6, MAPK7,
MAPK8, MAPK8IP1, MAPK8IP2, MAPK8IP3, MAPK9, MAPKAPK2, MAPKAPK3, MAPKAPK5, MAPRE1, MAPRE2, MARCHF1, MARCHF2, MARCHF4, MARCHF6, MARF1, MARK1, MARK2, MARK3, MARK4, MARS1, MASP1, MAST1, MAST2, MASTL, MAT2B,
MATK, MATR3, MAX, MAZ, MBL2, MC4R, MCF2, MCM2, MCM3AP, MCM4, MCM5, MCM6, MCM7, MCRS1, MDC1, MDH1, MDH2, MDM4, MECOM, MED16, MEF2A, MEF2C, MEF2D, MEGF6, MELK,
MEOX2, MET, METAP2, MEX3B, MEX3C, MEX3D, MGRN1, MIB1, MIB2, MICAL1, MID1, MIDEAS, MIER1, MIP, MIS18BP1, MITF, MKI67, MKLN1, MKNK1, MKNK2, MKRN3, MLH1, MLKL, MLLT10, MLLT6,
MME, MMP1, MMP13, MMP14, MMP15, MMP16, MMP2, MMP7, MMP9, MMS19, MN1, MNAT1, MNMIP1, MNT, MOK, MON2, MPDZ, MPHOSPH8, MPIG6B, MPL, MPP1, MPP3, MPRIP, MPZL1, MRAS,
MRPL43, MSN, MST1, MST1R, MSTO1, MSX1, MTA1, MTA2, MTA3, MTF1, MTF2, MTHFD2, MTHFSD, MTMR2, MTMR4, MTMR6, MTNR1A, MTOR, MTPN, MTRR, MUC13, MUC4, MX1, MXD1, MXD4,
MYB, MYBBP1A, MYBL2, MYBPC1, MYBPC3, MYBPH, MYC, MYCBP2, MYCN, MYD88, MYF6, MYH10, MYH11, MYH14, MYH2, MYH3, MYH9, MYL12A, MYL12B, MYL4, MYL6, MYL6B, MYL9, MYLK, MYLK2,
MYNN, MYO1A, MYO1B, MYO1C, MYO1D, MYO1E, MYO3A, MYO5A, MYO5C, MYO6, MYO7A, MYO9B, MYOD1, MYOG, MYOM1, NAA15, NAA25, NABP1, NABP2, NACC2, NAIP, NAPA, NAPB, NAPG, NASP,
NAV1, NAV2, NAV3, NBEAL2, NBN, NBR1, NCAM1, NCAPG2, NCBP1, NCCRP1, NCF2, NCF4, NCK1, NCK2, NCOA1, NCOA2, NCOA3, NCOR1, NCOR2, NCS1, NDN, NDUFA2, NEB, NEBL, NECTIN2,
NEDD1, NEDD4, NEDD4L, NEDD9, NEFL, NEFM, NEK6, NEK8, NELFE, NELL1, NEO1, NET1, NEURL1, NF1, NF2, NFAT5, NFATC1, NFATC2, NFATC3, NFE2, NFE2L1, NFE2L2, NFKB1, NFKB2, NFKBIA,
NFKBIB, NFKBIE, NFYB, NFYC, NGEF, NGFR, NHERF1, NHERF2, NHERF4, NID1, NIN, NIPBL, NKD2, NKIRAS1, NKX2-1, NKX2-3, NKX2-5, NKX3-1, NLGN2, NLK, NLRC5, NLRP1, NLRP10, NMRAL1, NOC2L,
NOC4L, NOD1, NOD2, NOL3, NONO, NOS1, NOS1AP, NOS2, NOS3, NOSTRIN, NOTCH1, NOTCH2, NOTCH3, NOTCH4, NOX1, NOXA1, NOXO1, NPAS2, NPHS1, NPR1, NPRL3, NR0B1, NR0B2, NR1D1, NR1D2,
NR1H2, NR1H3, NR1H4, NR1I2, NR1I3, NR2C1, NR2C2, NR2E3, NR2F1, NR2F2, NR3C1, NR3C2, NR4A1, NR4A2, NR5A1, NR5A2, NR6A1, NRAS, NRBP1, NRG1, NRK, NRL, NRP1, NSD1, NSD2,
NSF, NSMAF, NT5DC3, NTPCR, NTRK1, NTRK2, NTRK3, NUAK1, NUAK2, NUB1, NUCB1, NUCLEOLIN, NUDC, NUDCD2, NUDCD3, NUDT10, NUDT14, NUDT21, NUDT3, NUMB, NUMBL, NUP133, NUP214, NUP37, NUP50,
NXF1, NXN, OBI1, OCRL, OGA, OGN, OGT, OLR1, OPA1, OPHN1, OPRL1, OPRM1, OR14I1, ORC4, OSBP, OSBP2, OSBPL11, OSBPL3, OSMR, OSTF1, OVGP1, OXSR1, P2RY1, P4HA1, P4HB,
PA2G4, PABPC1, PABPC4, PABPN1, PACSIN1, PACSIN2, PACSIN3, PAFAH1B1, PAIP1, PAK1, PAK2, PAK3, PALLD, PALS2, PAM, PAN2, PAN3, PAPPA, PARD3, PARD6A, PARD6G, PARP10, PARVA, PASK, PAX3,
PAX5, PAX6, PAX7, PAX8, PBK, PBX1, PBX2, PCDH9, PCDHB8, PCGF2, PCGF6, PCSK7, PDC, PDCD11, PDCD4, PDCD6, PDCL, PDCL3, PDE4D, PDE5A, PDE6D, PDE7B, PDGFRA, PDGFRB, PDIA2,
PDIA3, PDIA4, PDK1, PDK3, PDLIM1, PDLIM2, PDLIM3, PDLIM4, PDLIM7, PDPK1, PDS5A, PDS5B, PDX1, PDZD8, PDZK1, PEA15, PECAM1, PER2, PEX10, PEX5, PEX5L, PFKFB1, PFKFB2, PFKFB3, PFKFB4,
PGR, PHC1, PHF1, PHF10, PHF20, PHF20L1, PHF21A, PHF8, PHGDH, PHLDA1, PHLPP1, PHLPP2, PI4KA, PIAS3, PIAS4, PICK1, PID1, PIK3C2A, PIK3C2B, PIK3C3, PIK3CA, PIK3CB, PIK3CG, PIK3R1, PIK3R2,
PIK3R3, PILRA, PIM1, PIM2, PIN1, PITHD1, PITPNA, PITPNB, PITPNM1, PJA1, PJA2, PKD1, PKMYT1, PKN1, PKN2, PKN3, PKNOX2, PKP1, PKP2, PLA2G4A, PLAA, PLAGL1, PLAT, PLCB1, PLCB2,
PLCB3, PLCD1, PLCE1, PLCG1, PLCG2, PLCH1, PLCXD1, PLD1, PLD2, PLD3, PLD6, PLEC, PLEK, PLEKHA1, PLEKHA5, PLEKHA6, PLEKHA7, PLEKHB1, PLEKHF2, PLEKHG2, PLEKHJ1, PLG, PLK1, PLRG1, PLXNB1,
PLXNB2, PML, PMS1, PMS2, PNKP, POGK, POLDIP3, POLR3F, POMK, POT1, POU1F1, POU2F1, POU3F2, PPARA, PPARD, PPARG, PPARGC1A, PPFIA4, PPFIBP1, PPID, PPIE, PPOX, PPP1R12A, PPP1R12B, PPP1R13B,
PPP1R13L, PPP1R16B, PPP1R9A, PPP1R9B, PPP2R1A, PPP2R1B, PPP2R2A, PPP2R2B, PPP2R3A, PPP2R5A, PPP2R5C, PPP2R5D, PPP2R5E, PPP3R1, PPP5C, PRAM1, PRDM1, PRDM2, PRDM6, PRDX1, PRDX2, PRDX3, PRDX4, PRDX6, PREB,
PREX2, PRICKLE3, PRKAA1, PRKAA2, PRKACA, PRKACB, PRKACG, PRKAR1A, PRKAR1B, PRKAR2A, PRKCA, PRKCB, PRKCD, PRKCE, PRKCG, PRKCH, PRKCI, PRKCQ, PRKCSH, PRKCZ, PRKD1, PRKD2, PRKD3, PRKDC, PRKG1,
PRKG2, PRMT2, PROX1, PRPF19, PRPF4, PRPF40A, PRPF6, PRPH, PRRX1, PRTN3, PRX, PSG3, PSG9, PSMC2, PSMC3, PSMC4, PSMC5, PSMD1, PSMD10, PSMD11, PSMD2, PSMD3, PSMD4, PSMD5, PSMD6,
PSMD9, PSPH, PSTPIP1, PSTPIP2, PTBP1, PTBP2, PTBP3, PTCH1, PTGER4, PTGES3, PTGIR, PTGR3, PTGS2, PTK2, PTK2B, PTK6, PTP4A1, PTP4A3, PTPN1, PTPN11, PTPN12, PTPN13, PTPN18, PTPN2, PTPN21,
PTPN22, PTPN23, PTPN3, PTPN4, PTPN6, PTPRA, PTPRB, PTPRE, PTPRF, PTPRG, PTPRJ, PTPRK, PTPRM, PTPRO, PTPRS, PTPRU, PTPRZ1, PUF60, PUM1, PUM2, PVR, PXDC1, PXN, PYCARD, PYCR1,
PYCR2, PYGO1, QPCTL, RAB10, RAB11A, RAB11FIP2, RAB13, RAB1A, RAB21, RAB22A, RAB25, RAB2B, RAB31, RAB33B, RAB38, RAB3A, RAB3B, RAB5A, RAB5B, RAB5C, RAB6A, RAB6B, RAB7A, RAB8A, RAB8B,
RABGAP1, RABL2A, RABL2B, RAC1, RAC2, RAC3, RACK1, RAD23A, RAD23B, RAD51, RAD51B, RADIL, RAE1, RAF1, RAG1, RAI1, RAI14, RALA, RALBP1, RALGAPB, RALGDS, RALY, RAN, RANBP1, RANBP2,
RANBP3, RANBP9, RANGAP1, RAP1A, RAP1B, RAP1GAP, RAP1GDS1, RAP2A, RAP2B, RAP2C, RAPGEF1, RAPGEF2, RAPGEF3, RAPGEF4, RAPGEF5, RAPGEF6, RAPH1, RARA, RARB, RARG, RASA1, RASA3, RASD2, RASGRF1, RASGRP4,
RASIP1, RASL12, RASSF1, RASSF2, RASSF5, RAVER1, RAVER2, RB1, RBBP4, RBBP5, RBBP6, RBBP7, RBCK1, RBFOX2, RBL1, RBL2, RBM10, RBM14, RBM15, RBM17, RBM19, RBM22, RBM25, RBM3, RBM33,
RBM4, RBM41, RBM47, RBM48, RBM4B, RBM6, RBM8A, RBMX, RBMX2, RBPJ, RBX1, RCBTB2, RCC1, RCC2, RCHY1, RCN1, RCN2, RCOR1, RCOR3, RCVRN, RDH10, RDH5, RDX, RECQL4, REG3A,
REL, RELA, RELB, REPS1, RERE, REST, RET, RFC1, RFWD3, RFX1, RFX5, RFXANK, RGL2, RGL4, RGS10, RGS12, RGS14, RGS19, RGS20, RGS22, RGS3, RGS4, RGS7, RHEB, RHEBL1,
RHO, RHOA, RHOB, RHOC, RHOF, RHOG, RHOH, RHOJ, RHOQ, RHOT1, RHOU, RHPN1, RHPN2, RIC8B, RICTOR, RIF1, RIGI, RIMS1, RIMS2, RIMS3, RIN1, RIN2, RIN3, RING1, RIOK1,
RIOK2, RIOK3, RIPK1, RIPK2, RIPK3, RIPOR2, RMDN3, RNASEL, RNF103, RNF113A, RNF113B, RNF115, RNF125, RNF126, RNF130, RNF135, RNF138, RNF139, RNF14, RNF141, RNF144A, RNF144B, RNF146, RNF149, RNF181,
RNF19A, RNF19B, RNF2, RNF20, RNF212, RNF213, RNF25, RNF31, RNF41, RNF5, RNPS1, ROCK1, ROCK2, ROR1, RORA, ROS1, RPA1, RPA2, RPA3, RPAP3, RPGR, RPGRIP1L, RPH3A, RPH3AL, RPL23A,
RPL8, RPS11, RPS16, RPS2, RPS24, RPS28, RPS6KA1, RPS6KA2, RPS6KA3, RPS6KA4, RPS6KA5, RPS6KB1, RPS6KB2, RPTOR, RRAD, RRAS, RRAS2, RRH, RRP12, RSPRY1, RTKN, RUNX1, RUNX2, RUNX3, RUSC2,
RUVBL1, RUVBL2, RWDD4, RXRA, RXRB, RXRG, RYK, RYR1, RYR2, RYR3, S100A1, S100A10, S100A4, S100A7, S100A8, S100A9, S100B, S100P, SAAL1, SAFB, SAFB2, SAG, SAMD1, SAMD4B, SAR1A,
SARS1, SATB1, SATB2, SAV1, SBF2, SBK1, SCAF4, SCGN, SCML1, SCML2, SCN3A, SCN4A, SCN5A, SCO2, SCRIB, SCYL2, SCYL3, SDAD1, SDC1, SDC2, SDC3, SDC4, SDCBP, SDF2, SEC13,
SEC31A, SEH1L, SEL1L, SELE, SELENOT, SELL, SELP, SEMA4C, SEMA4D, SETD1B, SETD2, SF3A2, SF3A3, SF3B1, SF3B3, SF3B4, SF3B6, SFMBT1, SFPQ, SGK1, SGK3, SGSM2, SGSM3, SGTA, SH2B1,
SH2B2, SH2B3, SH2D1A, SH2D1B, SH2D2A, SH2D3A, SH2D3C, SH2D4A, SH2D5, SH3BGRL, SH3BGRL2, SH3BGRL3, SH3BP1, SH3BP2, SH3BP4, SH3D19, SH3GL1, SH3GL2, SH3GL3, SH3GLB1, SH3GLB2, SH3KBP1, SH3PXD2A, SH3YL1, SHANK1,
SHANK2, SHANK3, SHB, SHC1, SHC2, SHC3, SHC4, SHOX2, SHPRH, SHQ1, SHROOM2, SIGLEC10, SIGLEC11, SIGLEC12, SIGLEC7, SIK1, SIPA1L3, SIRPA, SIX3, SKAP1, SKAP2, SKIC8, SKP1, SKP2, SLA,
SLA2, SLAMF1, SLAMF6, SLC16A4, SLC16A5, SLC16A6, SLC18B1, SLC22A11, SLC22A4, SLC22A5, SLC22A9, SLC25A23, SLC2A1, SLC2A3, SLC2A4, SLC3A2, SLC71A1, SLC71A2, SLC8A1, SMAD1, SMAD2, SMAD3, SMAD4, SMAD5, SMAD6,
SMAD7, SMAD9, SMARCA1, SMARCA2, SMARCA4, SMARCA5, SMARCAD1, SMARCC1, SMARCC2, SMC1A, SMC2, SMC3, SMCHD1, SMG1, SMG7, SMURF1, SMURF2, SMYD2, SNAI1, SNAI2, SNAP23, SNAP25, SNAPC4, SNCAIP, SNIP1,
SNRK, SNRNP200, SNRNP40, SNRNP70, SNRPA, SNTA1, SNTB1, SNTB2, SNX1, SNX10, SNX16, SNX17, SNX19, SNX2, SNX27, SNX3, SNX4, SNX5, SNX6, SNX7, SNX9, SOCS1, SOCS2, SOCS6, SOCS7,
SORBS1, SORBS2, SORD, SORL1, SOS1, SOS2, SP1, SP2, SP3, SP4, SP5, SPAG1, SPAG9, SPARC, SPARCL1, SPAST, SPDEF, SPEN, SPHK1, SPHK2, SPI1, SPNS1, SPOCK1, SPRED1, SPRED2,
SPTA1, SPTAN1, SPTB, SPTBN1, SPTBN2, SPTBN4, SQSTM1, SRBD1, SRC, SRCAP, SREBF1, SREBF2, SREK1, SRF, SRGAP1, SRI, SRPK1, SRPK2, SRSF1, SRSF10, SRSF2, SRSF3, SRSF4, SRSF5, SRSF6,
SRSF7, SRSF8, SRSF9, SSB, SSBP3, SSH1, SSH2, SSH3, SSTR2, ST13, ST14, STAC, STAG1, STAG2, STAG3, STAM2, STAP1, STAP2, STAR, STARD13, STAT1, STAT2, STAT3, STAT5A, STAT5B,
STAT6, STIP1, STK11, STK24, STK26, STK3, STK35, STK38, STK38L, STK4, STRADA, STRADB, STRAP, STRN, STRN3, STRN4, STUB1, STX11, STX12, STX16, STX1A, STX1B, STX2, STX3, STX4,
STX5, STX6, STX7, STX8, STXBP5, STYK1, SUGT1, SUMF2, SUPT16H, SUPT6H, SUPV3L1, SUZ12, SYK, SYN1, SYNCRIP, SYNE1, SYNE2, SYNGAP1, SYNJ2BP, SYT1, SYT3, SYT9, SYTL2, SZRD1, TAF1,
TAF11, TAF12, TAF15, TAF2, TAF4, TAF4B, TAF5L, TAF6, TAF9, TAGLN, TAGLN2, TAL1, TANC1, TAOK1, TAPBP, TARDBP, TARS1, TBC1D10A, TBC1D20, TBC1D22B, TBC1D23, TBK1, TBL1X, TBL1XR1, TBP,
TBX21, TBX3, TBXA2R, TC2N, TCERG1, TCF12, TCF3, TCF4, TEC, TEK, TEP1, TERF1, TERF2IP, TES, TESK1, TEX10, TFAP4, TFCP2, TFDP1, TFE3, TFG, TFPI, TFRC, TGFA, TGFB1I1,
TGFBR1, TGFBR2, TGIF1, TGIF2, TGM2, THADA, THBS1, THOC6, THRA, THRB, THY1, TIA1, TIAL1, TIAM1, TIE1, TIFA, TIMM50, TJP1, TLE1, TLK1, TLK2, TLN1, TLN2, TLR10, TLR2,
TLR3, TLR4, TMEM63B, TMTC4, TMX1, TMX3, TNC, TNFAIP1, TNFRSF10A, TNFRSF10B, TNFRSF1A, TNFRSF21, TNIK, TNK1, TNK2, TNKS, TNKS2, TNPO1, TNPO2, TNPO3, TNRC6B, TNS1, TNS2, TNS3, TNS4,
TOLLIP, TOMM34, TONSL, TOP2A, TOP2B, TOPORS, TOR4A, TP53, TP53BP2, TP53RK, TP63, TP73, TPPP, TPR, TRA2A, TRA2B, TRADD, TRAF2, TRAF3, TRAF4, TRAF6, TRAF7, TRAIP, TRAP1, TREML1,
TRERF1, TRIB1, TRIB3, TRIM13, TRIM16, TRIM2, TRIM21, TRIM23, TRIM24, TRIM25, TRIM26, TRIM27, TRIM28, TRIM29, TRIM32, TRIM33, TRIM37, TRIM38, TRIM39, TRIM41, TRIM45, TRIM63, TRIM65, TRIM68, TRIM72,
TRIM8, TRIM9, TRIO, TRIOBP, TRIP10, TRIP12, TRIP6, TRO, TRPC1, TRPC3, TRPC4, TRPC5, TRPC6, TRPC7, TRPM4, TRPM6, TRPM7, TRPV1, TRPV2, TRPV4, TRRAP, TSC2, TSG101, TSSK1B, TSSK4,
TSSK6, TTC1, TTC27, TTC33, TTC5, TTC9C, TTI1, TTI2, TTL, TTN, TUBA1A, TUBA1B, TUBA1C, TUBA4A, TUBA8, TUBAL3, TUBB, TUBB2A, TUBB2B, TUBB3, TUBB4A, TUBB4B, TUBB6, TUBG1, TULP4,
TWF2, TWIST1, TXK, TXN, TXN2, TXNDC17, TXNIP, TXNL4B, TXNRD1, TYK2, TYRO3, U2AF1L4, U2AF2, U2SURP, UACA, UBA1, UBA2, UBA5, UBA6, UBAP2L, UBASH3A, UBASH3B, UBE2C, UBE2D1, UBE2D2,
UBE2D3, UBE2E1, UBE2E2, UBE2E3, UBE2F, UBE2G1, UBE2G2, UBE2H, UBE2I, UBE2J1, UBE2K, UBE2L3, UBE2L6, UBE2M, UBE2N, UBE2NL, UBE2Q2, UBE2QL1, UBE2R2, UBE2S, UBE2V1, UBE2V2, UBE2Z, UBE4A, UBE4B,
UBL7, UBP1, UBQLN1, UBQLN2, UBQLN4, UBR1, UBR5, UBR7, UBXN1, UBXN4, UGDH, UHMK1, UHRF1, UHRF2, ULK1, UNC119, UNC13D, UNC45B, UNC5CL, UPF2, UPF3A, UPF3B, USF1, USF2, USP13,
USP16, USP19, USP3, USP33, USP39, USP45, USP49, USP9X, USP9Y, UTP18, UTRN, UVRAG, VAC14, VARS1, VASP, VAV1, VAV2, VAV3, VCAM1, VCAN, VCP, VDR, VEZF1, VIM, VPS4A,
VPS4B, VRK1, VRK2, VWF, WAPL, WAS, WASL, WDFY1, WDFY3, WDHD1, WDR1, WDR13, WDR26, WDR33, WDR36, WDR44, WDR45B, WDR48, WDR5, WDR55, WDR59, WDR6, WDR70, WDR77, WDR83,
WNK1, WRAP73, WRNIP1, WSB2, WT1, WWC1, WWOX, WWP1, WWP2, XAB2, XBP1, XIAP, XPNPEP1, XPNPEP3, XPO1, XPO4, XPO5, XPO6, XPO7, XPOT, XRCC5, YAP1, YARS1, YBX1, YBX3,
YES1, YOD1, YY1, ZAP70, ZBTB1, ZBTB12, ZBTB14, ZBTB16, ZBTB17, ZBTB18, ZBTB2, ZBTB20, ZBTB25, ZBTB3, ZBTB33, ZBTB41, ZBTB43, ZBTB46, ZBTB48, ZBTB6, ZBTB7A, ZBTB7B, ZC3H7B, ZCCHC14, ZCRB1,
ZDHHC17, ZEB1, ZEB2, ZFHX3, ZFP2, ZFP91, ZFPM1, ZFPM2, ZFR, ZFYVE9, ZHX1, ZHX2, ZHX3, ZIC2, ZMAT3, ZMYND11, ZNF10, ZNF106, ZNF133, ZNF135, ZNF148, ZNF200, ZNF212, ZNF217, ZNF227,
ZNF234, ZNF239, ZNF264, ZNF280C, ZNF281, ZNF33B, ZNF362, ZNF384, ZNF395, ZNF426, ZNF468, ZNF512B, ZNF521, ZNF528, ZNF529, ZNF532, ZNF543, ZNF554, ZNF556, ZNF561, ZNF562, ZNF573, ZNF622, ZNF623, ZNF638,
ZNF652, ZNF664, ZNF668, ZNF696, ZNF714, ZNF746, ZNF76, ZNF77, ZNF770, ZNF800, ZNF827, ZNF91, ZNRF2, ZXDA, ZXDB, ZYG11B, ZYX
